Organism: Homo sapiens
Source: miEAA, miRPathDB GO Biological process mature

microRNAs (6):
- hsa-miR-125a-5p
- hsa-miR-139-5p
- hsa-miR-146a-5p
- hsa-miR-155-5p
- hsa-miR-199a-5p
- hsa-miR-9-3p

microRNA set: response to muscle stretch
